Organism: Homo sapiens
Source: Harmonizome dataset GO Biological Process Annotations 2023
Set type: biological process
Association: gene-biological process associations from curated gene annotations
Measurement: association by literature curation

Genes (1):
MEGF10

Gene list: skeletal muscle satellite cell proliferation
The multiplication or reproduction of satellite cells, resulting in the expansion of the cell population. Satellite cells are quiescent cells that are located between the basal lamina and the plasmalemma of the muscle fiber, which are the main contributors to postnatal muscle growth. In adult muscle, satellite cells become activated to divide and differentiate in response to muscle damage. (Gene Ontology, GO_0014841)
Link: http://amigo.geneontology.org/amigo/term/GO_0014841
